# NONHSAG051777

Organism: Homo sapiens
Source: miEAA, NPInter precursor

microRNAs (2):
hsa-mir-107, hsa-mir-206
